# RNA uridylyltransferase activity

Organism: Schizosaccharomyces pombe
Source: Gene Ontology annotations
Aspect: molecular function
Evidence codes: EXP inferred from experiment; IBA biological aspect of ancestor; IDA direct assay; IEA electronic annotation; IMP mutant phenotype

Catalysis of the reaction: UTP + RNA(n) = diphosphate + RNA(n+1).

Genes annotated directly (4):
- cid16 (poly(A) polymerase Cid16): enables, IDA (has input SO:0000646; part of siRNA catabolic process) PMID:28541282; EXP (part of polyuridylation-dependent mRNA catabolic process) PMID:39333464; IMP (part of mitochondrial RNA catabolic process) PMID:39333464; IBA; 1 more
- cid13 (cytoplasmic poly(A) polymerase Cid13): enables, IBA
- cid11 (poly(A) polymerase Cid11): enables, IBA
- cid1 (terminal uridylyltransferase Cid1): enables, IDA (has input act1) PMID:17353264; EXP PMID:17449726; IMP (has input gar2; part of polyuridylation-dependent decapping of nuclear-transcribed mRNA) PMID:19430462; IMP (has input cid1; part of polyuridylation-dependent decapping of nuclear-transcribed mRNA) PMID:19430462; 11 more

Identifier: GO:0050265
Synonyms: poly(U) polymerase activity; polynucleotide uridylyltransferase activity; UTP:RNA uridylyltransferase activity
Parent terms: is a uridylyltransferase activity; is a catalytic activity, acting on RNA
